# Oculocutaneous Albinism Type VIII

Organism: Homo sapiens
Source: Rat Genome Database disease ontology annotations
Evidence codes: IAGP association of genotype and phenotype

Genes annotated directly (1):
- DCT (dopachrome tautomerase): IAGP from ClinVar; IAGP from OMIM

Identifier: DOID:9001432
Synonyms: DCT-RELATED DISORDER; OCA8; OCULOCUTANEOUS ALBINISM TYPE 8
Parent terms: is a Nonsyndromic Oculocutaneous Albinism
